# lymphatic endothelial cell fate commitment

Organism: Macaca mulatta
Source: Gene Ontology annotations
Aspect: biological process
Evidence codes: IEA electronic annotation

The commitment of a venous blood vessel endothelial cell to a lymphatic endothelial cell fate and its capacity to differentiate into a lymphatic endothelial cell.

Genes annotated directly (2):
- NR2F2 (nuclear receptor subfamily 2 group F member 2): involved in, IEA
- PROX1 (prospero homeobox 1): involved in, IEA

Identifier: GO:0060838
Parent terms: is a endothelial cell fate commitment; part of lymphatic endothelial cell differentiation
